Disease: diabetic angiopathy
Species: Caenorhabditis elegans
Database: Alliance of Genome Resources disease annotations
Description: A peripheral vascular disease that is characterized by narrowing of the arteries as a complication arising from chronic diabetes.
Identifier: DOID:11713
Synonyms: diabetic angiopathies; diabetic microangiopathies; Diabetic Microangiopathy; diabetic peripheral angiopathy; diabetic vascular complication; diabetic vascular complications
Parent terms: is a peripheral vascular disease; is a Diabetes Complications; is a type 2 diabetes mellitus
Child terms with annotated genes: diabetic retinopathy (91)
Evidence codes: IEA electronic annotation

Associated genes (17):
- acn-1 (Inactive angiotensin-converting enzyme-related protein): implicated via orthology, IEA based on ACE (Hsa)
- cat-4 (GTP cyclohydrolase 1): implicated via orthology, IEA based on GCH1 (Hsa)
- gpx-3 (Glutathione peroxidase 3): marker via orthology, IEA based on GPX1 (Hsa)
- gsr-1 (Glutathione reductase, mitochondrial): marker via orthology, IEA based on GSR (Hsa)
- kin-32 (Inactive tyrosine-protein kinase kin-32): implicated via orthology, IEA based on Ptk2b (Rno)
- mec-6 (Mechanosensory abnormality protein 6): implicated via orthology, IEA based on PON1 (Hsa)
- ost-1 (Kazal-like domain-containing protein;SPARC): marker via orthology, IEA based on Sparc (Rno)
- poml-2 (Arylesterase): implicated via orthology, IEA based on PON1 (Hsa)
- poml-3 (SMP-30/Gluconolactonase/LRE-like region domain-containing protein): implicated via orthology, IEA based on PON1 (Hsa)
- poml-4 (Arylesterase): implicated via orthology, IEA based on PON1 (Hsa)
- sod-1 (Superoxide dismutase): marker via orthology, IEA based on SOD1 (Hsa)
- sod-2 (Superoxide dismutase): implicated via orthology, IEA based on SOD2 (Hsa)
- sod-3 (Superoxide dismutase): implicated via orthology, IEA based on SOD2 (Hsa)
- sod-5 (Superoxide dismutase): marker via orthology, IEA based on SOD1 (Hsa)
- srp-2 (Serpin domain-containing protein): implicated via orthology, IEA based on SERPINE1 (Hsa)
- srp-8 (Serpin domain-containing protein): implicated via orthology, IEA based on SERPINE1 (Hsa)
- zmp-5 (Peptidase metallopeptidase domain-containing protein): marker via orthology, IEA based on MMP14 (Hsa)

Further genes annotated to more specific terms (81):
gpd-2, pvf-1, age-1, bec-1, let-60, C27A7.3, slt-1, T03D8.6, akt-1, cbp-1, C07D8.6, C56G3.2, daf-2, let-756, F53F1.2, Y17G9B.8, atg-7, sknr-1, gst-23, tin-44, lev-9, hif-1, vps-26, pat-3, gln-3,
gln-6, ced-3, daf-12, daf-18, ZC443.1, let-23, ver-4, Y94H6A.7, ctl-3, ensh-1, C01G5.5, H14N18.4, calu-1, sax-3, C53D5.5, Y39G8B.1, nhr-48, gln-1, pat-2, rsp-1, spr-5, ZK484.7, fzo-1, enpp-1, T22B7.4,
alh-5, ctl-1, akt-2, srp-7, exc-15, skn-1, gst-10, rsp-2, sex-1, gln-2, ctl-2, gln-5, T15B7.1, ran-4, cor-1, ver-3, Y92H12BL.1, gpd-1, gpd-3, aco-1, irk-3, lsd-1, mthf-1, srp-6, gpd-4,
F59F5.3, W03G11.3, Y7A9A.1, Y39G8B.2, ver-1, K03B8.6
